Organism: Mus musculus
Source: miEAA, miRTarBase mature

microRNAs (12):
- mmu-miR-1195
- mmu-miR-1199-5p
- mmu-miR-15a-5p
- mmu-miR-298-5p
- mmu-miR-3089-5p
- mmu-miR-34b-5p
- mmu-miR-3572-3p
- mmu-miR-541-5p
- mmu-miR-665-3p
- mmu-miR-669f-3p
- mmu-miR-709
- mmu-miR-876-5p

microRNA set: Tubb5
